Organism: Homo sapiens
Source: Enrichr library Virus-Host PPI P-HIPSTer 2020
Set type: human proteins that interact, or are predicted to interact, with a virus or viral protein
Resource: http://phipster.org/

Genes (28):
DPPA5 MSN ELAVL1 ITGA4 RB1 STAT3 PCBP2 GRB2 SUMO2 TARS1 RBL1 RBL2 EGFR SRC SUMO1 RAD23B BRCA1 EZR VARS1 HNRNPK SQSTM1 UBC CCNB1 ATM UBD
SMAD3 STAT1 FN1

Gene set: Human papillomavirus 110 E7 protein (gene: E7)
